5'-3' DNA/RNA helicase activity
Candida albicans SC5314, Gene Ontology annotations

Unwinding of a DNA/RNA duplex in the 5' to 3' direction, driven by ATP hydrolysis.

Identifier: GO:0033678
Synonyms: 5' to 3' DNA/RNA helicase activity; ATP-dependent 5' to 3' DNA/RNA helicase activity; ATP-dependent 5'-3' DNA/RNA helicase activity
Parent terms: is a DNA/RNA helicase activity
Aspect: molecular function
Evidence codes: IEA electronic annotation

Genes annotated directly (1):
- PIF1 (DNA helicase): enables, IEA
